# p53 signaling pathway

Organism: Mus musculus
Source: Enrichr library KEGG 2019 Mouse
Set type: genes taking part in a curated pathway
Resource: https://www.kegg.jp/

Genes (71):
- Casp8 (caspase 8)
- Pidd1 (p53 induced death domain protein 1)
- Cdk4 (cyclin dependent kinase 4)
- Igf1 (insulin-like growth factor 1)
- Ccnd2 (cyclin D2)
- Mdm2 (MDM2 proto-oncogene)
- Steap3 (STEAP family member 3)
- Ccne1 (cyclin E1)
- Bax (BCL2-associated X protein)
- Serpinb5 (serine (or cysteine) peptidase inhibitor, clade B, member 5)
- Shisa5 (shisa family member 5)
- Sesn2 (sestrin 2)
- Siva1 (SIVA1, apoptosis-inducing factor)
- Casp9 (caspase 9)
- Ccnd3 (cyclin D3)
- Gorab (golgin, RAB6-interacting)
- Cdk6 (cyclin dependent kinase 6)
- Cdk1 (cyclin dependent kinase 1)
- Ccne2 (cyclin E2)
- Perp (PERP, TP53 apoptosis effector)
- Ei24 (etoposide induced 2.4 mRNA)
- Zmat3 (zinc finger matrin type 3)
- Ccnb1 (cyclin B1)
- Serpine1 (serine (or cysteine) peptidase inhibitor, clade E, member 1)
- Cdkn2a (cyclin dependent kinase inhibitor 2A)
- Gadd45a (growth arrest and DNA-damage-inducible 45 alpha)
- Ccng2 (cyclin G2)
- Apaf1 (apoptotic peptidase activating factor 1)
- Ppm1d (protein phosphatase 1D magnesium-dependent, delta isoform)
- Siah1b (siah E3 ubiquitin protein ligase 1B)
- Fas (Fas cell surface death receptor)
- Mdm4 (MDM4 regulator of p53)
- Pmaip1 (phorbol-12-myristate-13-acetate-induced protein 1)
- Pten (phosphatase and tensin homolog)
- Gadd45g (growth arrest and DNA-damage-inducible 45 gamma)
- Bid (BH3 interacting domain death agonist)
- Adgrb1 (adhesion G protein-coupled receptor B1)
- Igfbp3 (insulin-like growth factor binding protein 3)
- Trp53 (transformation related protein 53)
- Rrm2 (ribonucleotide reductase M2)
- Cyct (cytochrome c, testis)
- Siah1a (siah E3 ubiquitin protein ligase 1A)
- Cdkn1a (cyclin dependent kinase inhibitor 1A)
- Sesn1 (sestrin 1)
- Atr (ataxia telangiectasia and Rad3 related)
- Ccnd1 (cyclin D1)
- Atm (ataxia telangiectasia mutated)
- Cop1 (COP1, E3 ubiquitin ligase)
- Bbc3 (BCL2 binding component 3)
- Ccnb2 (cyclin B2)
- Ccng1 (cyclin G1)
- Casp3 (caspase 3)
- Cd82 (CD82 antigen)
- Rrm2b (ribonucleotide reductase M2 B (TP53 inducible))
- Gadd45b (growth arrest and DNA-damage-inducible 45 beta)
- Sesn3 (sestrin 3)
- Sfn (stratifin)
- Chek2 (checkpoint kinase 2)
- Bcl2l1 (BCL2-like 1)
- Aifm2 (apoptosis-inducing factor, mitochondrion-associated 2)
- Bcl2 (B cell leukemia/lymphoma 2)
- Cdk2 (cyclin dependent kinase 2)
- Rchy1 (ring finger and CHY zinc finger domain containing 1)
- Chek1 (checkpoint kinase 1)
- Trp73 (transformation related protein 73)
- Gtse1 (G two S phase expressed protein 1)
- Cycs (cytochrome c, somatic)
- Thbs1 (thrombospondin 1)
- Tsc2 (TSC complex subunit 2)
- Rprm (reprimo, TP53 dependent G2 arrest mediator candidate)
- Ddb2 (damage specific DNA binding protein 2)
